regulation of mitotic cell cycle
Homo sapiens, Harmonizome dataset GO Biological Process Annotations 2023

Any process that modulates the rate or extent of progress through the mitotic cell cycle. (Gene Ontology, GO_0007346)

Link: http://amigo.geneontology.org/amigo/term/GO_0007346
Set type: biological process
Association: gene-biological process associations from curated gene annotations
Measurement: association by literature curation

Genes (126):
- PIN1 (peptidylprolyl cis/trans isomerase, NIMA-interacting 1)
- RNF20 (ring finger protein 20)
- CAV2 (caveolin 2)
- RFPL1 (ret finger protein like 1)
- ANAPC15 (anaphase promoting complex subunit 15)
- XPC (XPC complex subunit, DNA damage recognition and repair factor)
- CDC27 (cell division cycle 27)
- SIK1 (salt inducible kinase 1)
- TP73 (tumor protein p73)
- PKN2 (protein kinase N2)
- RCC1 (regulator of chromosome condensation 1)
- BTG4 (BTG anti-proliferation factor 4)
- IL10 (interleukin 10)
- ANAPC5 (anaphase promoting complex subunit 5)
- HSF1 (heat shock transcription factor 1)
- BTG3 (BTG anti-proliferation factor 3)
- CYLD (CYLD lysine 63 deubiquitinase)
- SPHK1 (sphingosine kinase 1)
- MKI67 (marker of proliferation Ki-67)
- ASNS (asparagine synthetase (glutamine-hydrolyzing))
- CDK10 (cyclin dependent kinase 10)
- CDKN1B (cyclin dependent kinase inhibitor 1B)
- ANAPC4 (anaphase promoting complex subunit 4)
- DUSP3 (dual specificity phosphatase 3)
- CUL9 (cullin 9)
- FOXA1 (forkhead box A1)
- ERCC3 (ERCC excision repair 3, TFIIH core complex helicase subunit)
- ZNF268 (zinc finger protein 268)
- PKMYT1 (protein kinase, membrane associated tyrosine/threonine 1)
- FBXO43 (F-box protein 43)
- NEK2 (NIMA related kinase 2)
- USP2 (ubiquitin specific peptidase 2)
- ANAPC2 (anaphase promoting complex subunit 2)
- SCRIB (scribble planar cell polarity protein)
- CCDC57 (coiled-coil domain containing 57)
- NHERF1 (NHERF family PDZ scaffold protein 1)
- PDXP (pyridoxal phosphatase)
- CDCA2 (cell division cycle associated 2)
- L3MBTL1 (L3MBTL histone methyl-lysine binding protein 1)
- ERCC2 (ERCC excision repair 2, TFIIH core complex helicase subunit)
- CDK9 (cyclin dependent kinase 9)
- PTPN3 (protein tyrosine phosphatase non-receptor type 3)
- RB1 (RB transcriptional corepressor 1)
- PLK1 (polo like kinase 1)
- BTG2 (BTG anti-proliferation factor 2)
- APP (amyloid beta precursor protein)
- CCDC8 (coiled-coil domain containing 8 subunit of 3M complex)
- TTC28 (tetratricopeptide repeat domain 28)
- PIM2 (Pim-2 proto-oncogene, serine/threonine kinase)
- BORA (BORA aurora kinase A activator)
- ANAPC16 (anaphase promoting complex subunit 16)
- SOX9 (SRY-box transcription factor 9)
- CDK11B (cyclin dependent kinase 11B)
- TRIM35 (tripartite motif containing 35)
- ASAH2 (N-acylsphingosine amidohydrolase 2)
- INTS13 (integrator complex subunit 13)
- RPRM (reprimo, TP53 dependent G2 arrest mediator homolog)
- CDC23 (cell division cycle 23)
- ANAPC7 (anaphase promoting complex subunit 7)
- NKX3-1 (NK3 homeobox 1)
- SIRT1 (sirtuin 1)
- CKS1B (CDC28 protein kinase regulatory subunit 1B)
- NEK6 (NIMA related kinase 6)
- ANGEL2 (angel homolog 2)
- BRD7 (bromodomain containing 7)
- RNF40 (ring finger protein 40)
- MAEA (macrophage erythroblast attacher, E3 ubiquitin ligase)
- HECA (HECA ribonucleoprotein granule regulator)
- KIF20B (kinesin family member 20B)
- UBD (ubiquitin like modifier D)
- CDK11A (cyclin dependent kinase 11A)
- IQGAP1 (IQ motif containing GTPase activating protein 1)
- YWHAE (tyrosine 3-monooxygenase/tryptophan 5-monooxygenase activation protein epsilon)
- FZR1 (fizzy and cell division cycle 20 related 1)
- CDKN1C (cyclin dependent kinase inhibitor 1C)
- CDC25B (cell division cycle 25B)
- EIF4EBP1 (eukaryotic translation initiation factor 4E binding protein 1)
- MAD2L1 (mitotic arrest deficient 2 like 1)
- BTG1 (BTG anti-proliferation factor 1)
- CDK5RAP3 (CDK5 regulatory subunit associated protein 3)
- DLGAP5 (DLG associated protein 5)
- CUL7 (cullin 7)
- ANAPC1 (anaphase promoting complex subunit 1)
- PIM3 (Pim-3 proto-oncogene, serine/threonine kinase)
- GBF1 (golgi brefeldin A resistant guanine nucleotide exchange factor 1)
- NEK7 (NIMA related kinase 7)
- GMNN (geminin DNA replication inhibitor)
- TFAP4 (transcription factor AP-4)
- DAPK3 (death associated protein kinase 3)
- CDC20 (cell division cycle 20)
- THAP1 (THAP domain containing 1)
- ANAPC13 (anaphase promoting complex subunit 13)
- NEK11 (NIMA related kinase 11)
- CDC25C (cell division cycle 25C)
- MEIS2 (Meis homeobox 2)
- OBSL1 (obscurin like cytoskeletal adaptor 1)
- CDC26 (cell division cycle 26)
- DDB1 (damage specific DNA binding protein 1)
- EIF4E (eukaryotic translation initiation factor 4E)
- AURKA (aurora kinase A)
- RPS6KB1 (ribosomal protein S6 kinase B1)
- TTL (tubulin tyrosine ligase)
- CCNB1 (cyclin B1)
- LGMN (legumain)
- NEK9 (NIMA related kinase 9)
- MCIDAS (multiciliate differentiation and DNA synthesis associated cell cycle protein)
- FOXC1 (forkhead box C1)
- DYNLT3 (dynein light chain Tctex-type 3)
- CDC16 (cell division cycle 16)
- TAL1 (TAL bHLH transcription factor 1, erythroid differentiation factor)
- PRKCA (protein kinase C alpha)
- FBXO5 (F-box protein 5)
- MDM2 (MDM2 proto-oncogene)
- TTLL12 (tubulin tyrosine ligase like 12)
- PRMT5 (protein arginine methyltransferase 5)
- TMEM8B (transmembrane protein 8B)
- BRINP3 (BMP/retinoic acid inducible neural specific 3)
- ANAPC10 (anaphase promoting complex subunit 10)
- HNRNPU (heterogeneous nuclear ribonucleoprotein U)
- SMOC2 (SPARC related modular calcium binding 2)
- USP22 (ubiquitin specific peptidase 22)
- AFAP1L2 (actin filament associated protein 1 like 2)
- ANAPC11 (anaphase promoting complex subunit 11)
- GAS1 (growth arrest specific 1)
- CKS2 (CDC28 protein kinase regulatory subunit 2)
- SDCBP (syndecan binding protein)
